Transcription factor: ZNF254 (zinc finger protein 254)
Species: Homo sapiens
Database: ChEA3 tissue library, endocrine glands
Content: genes co-expressed with the factor in samples of this tissue

Co-expressed genes (300):
CEP68 CCDC171 ZNF528 KRABD5 ZNF208 ATRIP SLC35A5 PPIL4 ZNF780B ZNF577 TTC7B MED14 PMP2 NXNL2 ZNF699 CSMD1 HOOK3 MX2 ZNF561 COG8 RND1 CEP44 SLC11A2 RP11-343C2.9 RP4-775C13.1
CCDC146 UGT1A4 CDKL4 RP5-1063M23.3 AC006499.6 SERPINB13 OR4L1 GP5 RIC8B BPIFB1 MTND2P31 KIRREL2 MYORG THEMIS CCDC15 PPP1R13B KARS1P3 CYP4F30P RP5-1121H13.1 ASMT KRT26 TP53AIP1 IL15 TREX1 CASK
RP11-577H5.5 EFNA1 LONP2 NAT16 CTD-2206N4.4 CHAD BNIPL SLC6A14 RP11-713H12.1 KBTBD2 EEF1AKMT3 AC016582.2 ASAH2B ZNF362 NEK10 SMAD5 MTCO1P11 POLK RPL21P18 LSM6 RPS3AP46 VNN2 CTD-3088G3.8 SRPK3 RASGRP4
CNOT11 TCAF2 THAP6 RP11-452N17.1 RPL7AP14 BRICD5 HOATZ CAPN12 ELMOD1 LCOR TRAPPC4 TBP INTS6 HNRNPA1P3 G2E3 UPK3BL1 KARS1 CROCCP2 CTB-50L17.14 ACOT11 AKR1B10 CCDC30 MFN1 PARP8 ADH7
WARS2 ICE2 GUSBP1 IRAK4 SMAD9 ZNF585B MYO9A STXBP4 AC012454.4 CRABP2 PDCD6IPP2 ZBTB16 VPS53 RP11-302B13.5 COMMD1 AGBL3 RAPH1 PDS5A C11orf98 PCDHGA6 ADRA1A TBC1D32 AC005154.7 LRRC36 ADAM32
TCTN2 LINC02210 ACAA2 GDAP2 ZNF549 C2CD3 VIPR2 ZNF611 ROCK1 AP006285.1 AP006285.2 NCDN TMEM106A ATXN3 PTPN2 SENP6 TNRC6B ARHGEF38 H2BC15 KAT6A FGD5 NEXN SLC35A3 CEACAM5 GAN
RP11-730A19.5 MCPH1 TMEM212 SKA1 ING1 PALS2 PEX2 KYNU TANC1 AL645728.1 TMC2 TMEM117 ANKDD1A CLN5 PCM1 GK5 MGAT4C MS4A2 ATAD2B VDAC2 ATRX ZNF835 PPP3CA PRKCI INO80D
DMD CEP20 MED28 SULT1B1 DDX19A ZNF85 PIP5KL1 POLR2J3 OLAH CCNI2 ELP3 WDR3 RPAP2 LPCAT3 ZNF91 PIGR RP11-1348G14.1 CDON CLOCK SMAD2 ZNF595 RP11-613M5.2 BRWD1 WIZ NFIB
FGD5P1 PLBD1 RHOXF2B ZNF544 MGA MARVELD2 NBR2 DGKH TMEM105 PHC3 KIF13A GTPBP8 ZNF736 CCDC170 NRDE2 TRIM33 ANKRD44 ZFP64 RBMS3 PIH1D2 ZBTB20 CRYM C19orf25 SCN2B ZNF558
EML6 ZNF462 RASEF PTPRK SZT2 ZC3H6 CPLANE1 FAM241A GHR RPL21P13 CEBPA CUBN PRORSD1P ZNF766 RRP7BP KLF2P4 AMER2 ZNF808 B3GALT1 SETX MAPKAPK5 AC022210.2 ABCC6 PGA3 PKD1L2
TOP1 ALMS1 KBTBD12 RCAN3 ZNF564 DAND5 PSMF1 RELL1 SYNE2 DPH6 ARID1B RRAS RP11-291L19.1 TBX4 CLPX GVQW1 DCUN1D2 AP000769.1 ZNF251 ZKSCAN1 ZNF471 VPS13D GTF2H2B CYC1 AC073052.1
BDP1 TBR1 PNPLA1 TMPRSS2 POP4 KMT2C TTC19 RP11-114N19.5 POMK FPR2 LRIG3 KDM4C TRAPPC8 RNF141 SF3B3 BIRC6 DMXL1 KIAA1328 GXYLT1 KIAA0825 CDH12 CAPNS2 HTR1DP1 TULP4 RP11-402K9.1
